# HT-115

Organism: Homo sapiens
Source: Harmonizome dataset Klijn et al., Nat. Biotechnol., 2015 Cell Line Gene Expression Profiles
Set type: cell line
Association: gene-cell line associations by differential expression of gene across cell lines
Measurement: gene expression by RNA-seq

Human colon carcinoma cell line. (BRENDA Tissue and Enzyme Source Ontology, BTO_0003460)

High expression (728):
MUC12 CCZ1 CCDC192 AMN POC1B-GALNT4 GALNT4 TRAIP FUT2 MUC3A MST1R GUCY2C MUC3B NRARP MLXIPL MKRN1 CHIC1 LINC03040 SLC12A2 SARS1 ANKMY2 LOC100288152 NOXA1 MDH2 FAM131B GLYCTK
SLC25A3 ABCG5 XRCC4 IFRD2 MINK1 TMBIM6 RPL13AP20 KIF9 CLDN15 FAT1 GSDMB COX19 SH3D19 ACY1 SNORA56 LURAP1L VILL LOC100506860 DUSP16 RHBDL1 ABHD14A-ACY1 PKDREJ PDZD8 APEH PRRC1
POC1B WRN DENND4C GFPT1 EIF3D GSTM4 KRTCAP3 MAPKAPK5 EIF4EBP3 NPC1L1 DLGAP1-AS2 RNF43 KDM1B DNAH7 SBNO1 TGFBR2 SEC16B LGALS3 MARS1 PLEKHG6 CLDN7 ATP5F1B MISP NARS1 PTPN11
CCDC51 GSTK1 RNF126 COG5 SFR1 USP3 RSPH1 PGGHG PCK2 LGALS4 RBM6 LCOR PLS1 MRPS30 STAT6 PTPRB PA2G4 BCL2L15 PTGES2 MLEC GOLGA1 GCC2 EPS8 CEP83 TNS4
PRXL2B FAR2 TXN CFD AHCYL2 TSEN2 ARHGAP32 PUM3 ADAP1 UBE3B FAM81A PRR13 PLPP2 KDM7A HECTD3 ZP3 EIF3A PPARA DAZAP2 TRIM14 SLC38A1 HDHD3 SLC9A3 GOT1 STK39
SURF6 GALK2 BRAP ABHD11 MRRF LRIG3 USP15 KCNQ1 TARS1 PTPN3 JOSD1 FBXO25 SELENBP1 FUT1 NDUFA9 PTRH1 RBCK1 PTPRH ARHGEF10L FUT4 CEP72 TBC1D15 UQCRC2 BTBD8 VPS13A
GCN1 LOC100506606 MMEL1 VDR KLF3 CYSTM1 C9orf152 CYP3A5 P4HTM SLC35A1 MRPS35 EPRS1 PATL1 CNBP ERN2 NDUFAF3 NSUN2 ACADS AKAP3 NUP205 SPRYD3 MYH14 NHSL1 GNL3 GREP1
ASS1 HSBP1L1 CTH TLN2 MICALL2 AARS1 TPRG1L BAIAP2L2 KIZ ODF2 NT5DC3 TTC38 ADAT2 ATP8B1 SIGMAR1 FSIP1 SLC44A4 QTRT1 SDHB FAM86HP AKR7A3 TMEM144 VSIG10 DCP1A SIAE
LMTK1 PHYKPL ETHE1 TPMT TRPM4 ACADVL ETS2 ATP8A1 BIK MYO5B SIRAL2 AIFM3 ARHGAP18 RDH5 TMEM54 BCDIN3D KICS2 CASK SNX13 SORD NOLC1 LRPPRC BSG ULK4 CALCOCO1
NACA NBL1 ANKH PPP1R36 SNORD59A ABHD14B TMED6 PRKAA1 GARNL3 CARMIL1 OBSCN TRABD2A HKDC1 MECOM DNAH12 PDCD6IP NUP107 MICOS10-NBL1 ABHD10 SLC25A26 PIWIL4 DDX55 GK5 STRAP SART3
CCT2 BCDIN3D-AS1 MAPKAPK5-AS1 SGPP2 CHMP2B RASSF3 SLC12A2-DT IMPACT NOSTRIN COPZ1 TXNIP FASTKD4 FBXL4 POLR3B MOB3B YBX2 KIF9-AS1 C6orf136 ROCK2 H1-0 RESF1 POP5 CCDC112 L3MBTL3 ENGASE
LSMEM2 PELI1 DHX32 RAPGEFL1 SP1 SLC67A1 HOXB9 SLC2A4 MRPS9 FUT2BP TCF20 PRDM4 CDHR5 CD46 TTC39B KDM7A-DT DOCK6 USP3-AS1 ZNF703 PTBP3 TOM1L1 TSPO ATP2C2 MTUS1 SLC12A7
PAQR8 CLCN3 CS POLQ KNTC1 CCDC59 NOXO1 RNR2 RUNDC3B KLF4 LPAR5 GTF2H3 C2CD5 CNOT2 ID2-AS1 ADD3 PRDX5 LRRC75A ANXA3 EPB41L2 HNF1A ARAP2 ERBB3 RABGAP1 TMC5
ADIPOR2 SLC9A3-OT1 LGR4 LRIG1 KMT5A PRR5-ARHGAP8 TSC1 PTGR2 GLOD4 BRIX1 RPL37 TMEM139 SLC18A2 SERPINB1 HSPA9 CEP120 SH3BGRL2 FAM120A CCNP CA13 REEP4 EXD3 OSBP CFAP97 OGFRP1
GPD1L BUD23 TMEM141 CALML4 BORCS5 NOX1 ANO9 ACAD10 EXOC4 RIMOC1 MAP3K21 TXNRD3 FKBP4 GART SEMA4G DYRK2 SUCLG2 CHDH ATP8B5P M6PR PATJ EPB41L4B IPMK ALDH18A1 ATF7
UBE3C DDIT3 PKP2 RPF2 GRAMD1B LOC100505549 ACBD5 NUDT4 PLRG1 CERS6 MIEN1 RAB10 CEBPG RELCH IQGAP3 JAG1 ICE1 UQCRC1 GARS1 MUC20 SDHA PFKM IQCB1 ZBED3 TWF1
BECN1 SLC25A36 ANKRD9 BMP4 NKD2 IFT74 ZFR PUS1 SLC35A3 NAPRT USP8 NFXL1 PIGO PDCD6 MRPL42 GSKIP SYBU LZTFL1 PLEKHB2 CCT5 ZNF664 SPON1 TES PDE4C NAA80
TMEM51-AS1 LOC100652999 RNF32 ENC1 TUBE1 ZDHHC3 ICA1 NUBPL ASIC1 LDLR AGMAT WASHC4 DDC ARID3C EXOC1 KITLG TYW1 HPDL TFCP2 GCGR ABITRAM ATP5F1D CDK11A MTRR NEBL
CMAS OVGP1 AKR7L SUDS3 CDHR2 FBXO31 GMDS RETSAT NOL8 ANO6 NAA35 ZMYND15 CAAP1 CASP2 R3HDM2 AXIN2 SERPINB6 PHF14 ADORA2B PHLDB2 MYOM1 GPR35 LRCH1 SMC5 SOX9
AVL9 CDC14A NIPBL CRYL1 HAGHL ACSS2 ZNF169 CCNI2 AASDH FBRSL1 ANKRD11 WDR31 STX3 LOC286190 GRB7 GTPBP2 SLC1A1 NBEAL2 PRIM1 ISCU RHOBTB3 EMG1 LINC01126 DTX2P1-UPK3BP1-PMS2P11 USP4
PTPN23 SLC39A5 RABL3 NSMF ERP29 NUB1 TEX264 HYAL1 CPNE7 FAM86EP UNC13B BICDL3P SMAGP ACAP2 SEPSECS MRPS5 TNFRSF14 DHRS4L2 NR2C1 CEP76 HINT2 LLGL2 TMEM267 ASNS DNAH6
UNG TUSC2 HMGCL PYROXD1 TMEM168 IQCH PAQR5 ANAPC5 RHOA IL32 SMARCC2 TBC1D30 CARS1 CMTM8 CA9 METTL1 MSH5 EIF3B PRR5L ENTR1 NOM1 POLD2 MTMR11 PSAT1 ZC3H15
DROSHA XPNPEP1 GPBP1L1 AHR TMEM238 SMIM3 ALAS1 UNC119B PIK3R1 TMEM106B NECTIN3 MPIG6B SIGIRR VIL1 NUDT8 CXCL16 TMT1B LMBRD2 RAB11FIP1 DDAH1 MBD6 VWA7 THRA CAD PLEKHM1P1
NEK3 COL17A1 NOAZFP TTC41P TKFC CDK4 MYO15B NOPCHAP1 GRID2IP EFCAB14 TMEM106C NABP2 SLC31A1 CFAP69 WBP11 COXFA4 SEPTIN2 EP400 MYCL ARMC10 FHIP1B MANSC1 TMEM161A NUP37 XPOT
MSH5-SAPCD1 CACNB2 TCF7L2 ACE AK3 NAA25 IRF2BP2 TRIB3 PLEKHH1 KLF3-AS1 TNFRSF11A LACTB2 COX10 WDR70 INTS11 ANXA4 KIF5B MARCHF3 PITPNA RAB3IP EAF1 MYO1D ZNF619 GSDMA MIR570HG
ALS2CL DDX11 LINC01011 TNFRSF10B MRPL1 ITPR3 RFX3 BEST1 TCEA3 MUTYH EPCAM ACSL5 RRP9 BATF2 TUFM GALNT12 SFT2D3 EXOSC7 FBXO34 CD55 DENND1C PCCB OXNAD1 PLCL2 SBSPON
HAUS6 NAGS C1QBP MYH15 BTAF1 RAB25 HSD17B8 GUCD1 TSTD1 DNM2 ARRDC1 ANKS6 SLMAP EVPL TRIM25 PHETA1 MGAT5 SPTBN1 METTL27 RASGRF2 EEPD1 ERBB2 DLGAP1-AS1 ISOC1 TERT
MTREX NR3C2 RRP7A DTD1 PPIL6 ATP5ME POLR1C NOP2 PRPF40A TNIK ATG2A BLOC1S1-RDH5 ALDH2 LMBR1L TAOK3 AKAP19 RAD51AP1 ITGA6 RAN LOC728730 EPPK1 MOCOS LAD1 PLCB3 NCOR1
CLDN12 PMPCB MCM7 PTK6 PMS2P9 DEPDC4 SPATA6L DGAT1 RNF39 CHAC1 CMSS1 PLPP6 FAM135A ACAA2 CHRNE TAF15 EHF RBM28 CHCHD4 PTGES3 TTC19 MRPL3 MSLN RGMB-AS1 EXPH5
MYO5C ARHGAP27P1 LIAS

Low expression (791):
CSNK2A2, N4BP1, MRPS21, HERPUD1, RSPRY1, ZNF319, C19orf12, ELMO2, TMEM65, ARL2BP, ZNF350, ERCC3, DUBR, ZNF546, SEC24B, PHAF1, TSNAXIP1, ARSB, LOC100506844, ZNF304, DEGS1, KHDC1, OSTC, NOMO3, SLC26A2,
CIAPIN1, ANKRD13D, USB1, VN1R1, POLR2C, HDIP1, SFXN5, SLC39A13, TXNDC15, LMAN2L, HNRNPDL, CEP19, LOC286367, OPRL1, MAP7D1, ARMCX3-AS1, MAP3K3, ZNF134, MCRIP1, HEY1, CMTM1, PFN4, C21orf91-OT1, CYLD, CIMIP2B,
THAP11, FTO, CARMIL2, DNAJB5, HMGN2, NOCT, SSBP2, CNEP1R1, CBFB, CBX1, ABHD8, SYNGR1, UTRN, ACLY, KCNE2, EID2B, CISD2, SMARCAL1, MYO5A, CLEC2D, PIP5K1A, COPS8, MIR4775, ACMSD, NTAN1,
ADORA2A, RIT1, ZNF512B, TMEM150C, LOC374443, KATNAL1, MYLK3, LINC00294, LIX1L, ZNF614, DDX59, LIMD2, P3H1, CNPY4, HELQ, GALNS, FBXL3, CIMAP2, ADGRG2, GPR137C, CCNYL1, PGRMC2, MDH1B, CHST11, CCDC167,
NXPE3, TOR1AIP1, ITGB1BP1, EEF2K, PBRM1, CDKN2D, ALKBH5, CYRIB, SLC9B1, ZNF32, IKBIP, SEC31A, SH3BP5, CFAP20, NDRG3, MOB3A, EFHC1, GDE1, CFAP184, ALG8, MRPL45P2, FBXO15, CALR, SLC24A5, KCTD21-AS1,
WHAMMP3, SLC38A12, SEC24D, PKD2L2, MIR4722, PIAS3, SQLE, RPGRIP1L, DRC8, CLN5, AP1M1, MIR1915HG, FAM13B, SAMD1, ARL4D, CAMK2B, RRM2B, GSEC, ARRDC3, SIX1, SLC35B4, PPM1E, GNAS, DLL3, ST3GAL3,
KCTD21, NOL10, TRIM46, CKLF, RAP2A, LOC100507437, LONP2, FBRS, BOLA3-DT, QTMAN, OGFOD1, LINC01278, TMEM208, AMFR, MOB1B, RIPOR1, ZBED8, ARMCX3, ZNF772, ZNF615, LIN54, PTPRN, ITFG1, TMEM185A, ATP6V0E2-AS1,
KCTD7, JARID2, MZT1, USF1, ATP6V0D1, NUDT21, MTNAP1, CKLF-CMTM1, PIP4K2B, FAM228B, ZFAND3, LRRC46, BACE1-AS, SEPHS1, COPS9, NFE2, GMFG, TMEM45A, RPP30, ZBED1, ZACN, AMZ1, ATXN10, CLASP1, ZNF461,
LOC100129781, PPP1R3F, GAMT, ZNF548, MECP2, SLC13A3, CPSF4L, HEATR3, IPO13, MIR4751, TET1, CNIH3, SMARCAD1, ASXL1, FHL3, LRRC27, N4BP2, GTF2H2C_2, TNK2-AS1, NGFR, SLC35B1, PTPN7, CCNT2-AS1, PRR19, GTF2H2,
SMARCA1, SH3BP5L, PEA15, GAL3ST3, HECW2, RNFT1, CDKN2C, FSD1L, SEC14L1, NAT14, TRAM2-AS1, COL27A1, KIRREL3, RBM4, SH2D3C, RBM4B, MEIS1, DNAJB2, COPS4, AMOTL1, PDZK1, PSME3IP1, LOC100128288, ARL17A, FUNDC2,
PRKD3, B4GALNT1, CNP, DNAJA2, TENT4B, PRKACA, NDST1, STRADA, LOC643387, MT-TT, UPF3A, ZNF726, FTO-IT1, SEPTIN6, DUSP14, SPINDOC, WFDC3, ZNF599, USP11, TCEAL3, ZNF346, ADAMTS7, PBX3, GNAI2, CCNE1,
CHST15, NDE1, SCIMP, ZHX1-C8orf76, TMEM169, C8orf76, ATP6V0E2, ATF5, ATP10D, ZNF34, PI4KB, TBC1D25, BRD7, SLC4A1, CDC16, KBTBD4, GABARAPL2, CYBC1, ZNF211, G6PD, JADE1, RBM45, RFX2, PAFAH1B3, WRNIP1,
TCP11L1, KCNH3, ROMO1, MGAT5B, FYTTD1, DPYD, ORC6, PPP1R18, SYNJ1, RBM14-RBM4, ACP7, NINL, FBXL9P, CABLES2, MTCL2, HOMER1, IQSEC1, GJC1, MTSS1, VEGFB, DZIP1L, S100PBP, NSL1, HS6ST1, CARHSP1,
LOC100294341, ADARB1, GALNT2, FGD1, SNX29, ERMAP, NR4A3, RASSF4, DNAJC3, SMG8, SLC39A7, CNIH2, CDIP1, TCF19, ORAI2, GPR180, SRGAP2, ALDH9A1, KIAA1549L, TMOD2, KIAA0513, TBKBP1, KCNN1, MYEF2, SLC35E3,
GINS3, MAGED2, ADAMTS6, DNAJC3-DT, MYL6B, TMEM59L, PTPN1, MYH11, LOC100507577, NEXN-AS1, TMEFF1, UBE2D3, RRAGC, WIPF1, WDPCP, RND2, CCDC102A, CATSPER1, GNMT, KLHL10, CCND3, NEURL1, ARMCX6, YWHAB, KIAA1586,
SLC39A3, ST3GAL5, MNAT1, TUBB, TTC7B, SLC15A3, CORIN, AKAP5, ATP6V1C1, CFAP96, GPRASP3, B2M, FAH, KLC3, EFCAB13, FAM168A, ROBO1, ARMCX5-GPRASP2, SCPEP1, ST3GAL4, SNAP47, UBTD2, WNT4, RAB11FIP3, SF3B4,
CAMK2N2, TBCK, SIAH1, EID1, TRIM37, FER1L4, BMAL1, PHTF1, AKTIP, ZNF544, RASSF8, NPLOC4, HMGN3, MARK4, LOC100506136, SENP7, DZIP3, SLC25A44, CCR10, CFL2, INKA1, PNMA1, USP35, COMMD5, PRMT2,
MDGA1, ARHGAP17, RNF24, CERS4, FNDC5, RGS20, DLX1, HHAT, MAPRE1, TPST1, ZNF880, ZCCHC24, TMCC2, CAVIN4, KCTD2, MIDEAS, RGS19, PDIA6, DNMT3B, SFXN1, LAPTM5, CHST14, GNB5, PHF13, NAE1,
SEC24B-AS1, TTBK2, NCKAP5L, SEC22C, MRPL42P5, TEX30, FAM219A, FAM89B, TTLL7, NFYA, KAT2B, SMIM11, ABRAXAS1, TRAFD1, MAGT1, PRICKLE2, CHFR, STX5, TOR1A, DEMA1, COPZ2, DENND5A, MRTFA, SHCBP1, DLX2,
CD2BP2, MIR210HG, GAR1, PI4K2A, CRLF1, GPRASP2, FCRLB, PPP1R9B, TMED9, ANKRD65, TP53, KIF3C, ANKRD44, CSGALNACT2, TIAM1, FNBP1, BCAS4, CPNE2, FAM174B, DHRS13, C1QL1, ZNF550, ROM1, SKA2, NBPF8,
FUZ, C19orf47, CMTM3, MBD3, ZNF268, PEDS1, BACE1, CMC4, SAP30, ZNF444, NF1, TRMT2B, ZNF530, ZNF419, FAM217B, NCBP1, DIPK1B, METTL14, GEMIN5, GPR155, ABCC5, NUP93, PLCG1, THAP8, ANXA5,
ZNF286B, TBCEL, ATOX1, PPP5D1P, ZNF300, PNCK, NREP, MOSPD2, CCP110, FP6628, C1orf56, CENPI, SNN, ATP6V1G2, SYNE4, ZCWPW1, SKIDA1, ZBTB46, PLPPR2, CHST7, GNB4, TP53TG5, STAU2, CCNE2, TUBB2B,
AKR1B1, CEP85L, SYP, UBAP2L, NRM, LINC00674, FBXO9, HSPB6, TBC1D10C, CCDC88A, TECTA, TRIM23, IKZF2, PIP4P2, MYCBP2, ZNF254, ZNF425, COQ9, AMZ2, MAP4K2, SECISBP2L, PPP4R1, METTL9, UNKL, ZNF441,
RTN2, WNT9A, CHRD, ZFAT, EFNB3, ANKRD50, ZNF850, AOX2P, SAMTOR, ZNF707, TBC1D10B, DNAAF8, SRGAP2B, SHC4, EPHA4, OGFR, FAXC, MGAT2, MFSD8, CCNA2, A1BG, PCYOX1, FZD2, C21orf91, LOC730257,
ARMCX5, TP53RK, DONSON, VKORC1, FAM120C, FHOD1, VASN, NAA20, SLC37A2, NAA40, C2orf76, TRPS1, MAP1A, FBXO43, OAZ2, RFESD, ITGAL, ZFX, TAF3, WDFY2, ZNF281, ZC2HC1A, COMMD7, TCEAL4, TUBB4A,
SNRNP25, GDAP1, APPBP2, ATG4A, TMEM263, SIX4, SMAD9, FAM20B, DGCR6L, SIRPB2, MIP, UBE2E3, LAMTOR3, TKTL1, MBOAT2, DNAJC5, MFAP3, RAB1B, BAD, WDR26, LRRC41, CYTOR, PKD2, NBPF11, RPGRIP1,
POGLUT2, DCTN1, QKI, GPRIN1, CIC, RHBDL3, DRC1, H2AC15, FZD1, PPP1R14B, CEP250, TOGARAM1, LOC100130746, HNRNPD, HSDL1, DNAH17, LOC642441, JMJD6, PLK4, ING1, LOC100506014, ARHGAP24, FBXO41, LOC100128164, NBPF14,
PSMD10, LOC100507634, CHSY1, C1orf53, PGM1, MINDY1, ABI2, MIR671, DACT3, USP46, LGALS1, LOC100130172, OBI1, MYBL1, MEGF8, TAS1R3, LRP12, VCF1, PDPR, MIR3682, DYNC2H1, DLGAP4, MCC, C8orf44, TUBB1,
PCMT1, TRIM62, LOC653739, ATE1OSP, CAMSAP2, ATP6V1B1, SLC38A7, PABPC4, DSTYK, SPARCL1, TDRKH, CENPF, PHEX, OPA3, AMIGO1, BFAR, GEMIN6, HELZ, GPR146, TFAP2E, LOC100128416, LOC100506023, KLHL41, MOSPD1, HERC3,
C10orf88, MSANTD3-TMEFF1, GPR62, RAB6B, OBSL1, ZNF362, MAP4K4, AP1S2, ZNF581, TMEM150A, DPY19L4, EID2, SUCO, CLPB, P4HA1, RARB, FRMD6-AS1, ZNF709, KANSL3, ZNF547, PIP5K1C, SMPD1, GYS1, RAB30, NUCB2,
C1orf52, SLC26A10P, TP53BP2, LAMP2, CTCF, DYNLRB1, LEPROT, H2AZ1, GOT2, KPNB1, SCARNA22, ROR1, PTDSS1, DGCR11, PTCHD3P1, AHDC1, DTX3, PDP2, STON1, HMGN3-AS1, CCNF, CRSP8P, ADI1, PKD1L2, CDS2,
CDC42EP3, KIFAP3, ATP8B2, SNHG7, FRMD6, MIR555, QSER1, CLTCL1, TP53INP2, LDB3, PLEKHO1, KIF26B, RAPGEF4, CIAO2B, CGNL1, ELOC
